Organism: Homo sapiens
Source: DISEASES (Jensen lab), knowledge channel; confidence from 1 to 5

Genes annotated directly (1):
- OPA3 (outer mitochondrial membrane lipid metabolism regulator OPA3): confidence 5, MedlinePlus

Term: ICD10:H472
